biological process involved in interspecies interaction between organisms
Nakaseomyces glabratus CBS 138, Gene Ontology annotations

Any process evolved to enable an interaction with an organism of a different species.

Identifier: GO:0044419
Synonyms: interaction with another species; interspecies interaction; interspecies interaction between organisms; interspecies interaction with other organisms
Parent terms: is a biological_process
Child terms with annotated genes: modulation of process of another organism (2); biological process involved in symbiotic interaction (15); response to other organism (2)
Aspect: biological process
Evidence codes: IDA direct assay; IMP mutant phenotype

Genes annotated directly (21):
- ACE2 (DNA-binding transcription factor ACE2): acts upstream of or within, IMP PMID:15075283
- ATH1 (alpha,alpha-trehalase ATH1): acts upstream of or within, IMP PMID:33146242
- TPO1_2 (MFS transporter): acts upstream of or within, IMP PMID:27780306
- YPS9 (pepsin-like aspartic protease): acts upstream of or within, IDA PMID:40890180
- CNB1 (calcineurin regulatory subunit B): acts upstream of or within, IMP PMID:22690377
- VPH2 (Vph2p): acts upstream of or within, IMP PMID:30673768
- STE11 (mitogen-activated protein kinase kinase kinase STE11): acts upstream of or within, IMP PMID:16110782
- RAM2 (bifunctional protein farnesyltransferase/protein geranylgeranyltransferase): acts upstream of or within, IMP PMID:21204938
- VPS15 (ubiquitin-binding serine/threonine protein kinase VPS15): acts upstream of or within, IMP PMID:25223215
- STE12: acts upstream of or within, IMP PMID:14622417
- TPO1_1: acts upstream of or within, IMP PMID:27780306
- STE20 (mitogen-activated protein kinase kinase kinase kinase STE20): acts upstream of or within, IMP PMID:15164359
- YPS3 (pepsin-like aspartic protease): acts upstream of or within, IDA PMID:40890180
- VPS34 (phosphatidylinositol 3-kinase VPS34): acts upstream of or within, IMP PMID:25223215
- TOG1: acts upstream of or within, IMP PMID:33135521
- AFT1 (DNA-binding transcription factor AFT1): acts upstream of or within, IMP PMID:27795405
- ADA2 (chromatin-binding transcription regulator ADA2): acts upstream of or within, IMP PMID:29311082
- SEF1 (Sef1p): acts upstream of or within, IMP PMID:27795405
- IRE1 (bifunctional endoribonuclease/protein kinase IRE1): acts upstream of or within, IMP PMID:23382685
- SKN7 (kinase-regulated stress-responsive transcription factor SKN7): acts upstream of or within, IMP PMID:19693686
- CNA1: acts upstream of or within, IMP PMID:22690377

Shown not to apply (1):
- CTA1 (catalase A): acts upstream of or within, IMP PMID:18375620

Further genes annotated to more specific terms (14):
- SSR1
- EPA1 (EPA1)
- AED1 (AED1)
- NOX1
- EFG1 (Efg1p)
- MSS11 (Mss11p)
- HMX1 (Hmx1p)
- PWP7 (PWP7)
- HAA1 (Haa1p)
- EPA6 (EPA6)
- HLP
- CYB2 (L-lactate dehydrogenase (cytochrome))
- MNN10 (alpha-1,6-mannosyltransferase)
- ABF1 (DNA-binding protein ABF1)
